Organism: Homo sapiens
Source: ChEA3 tissue library, all tissues
Content: genes co-expressed with the factor in samples of this tissue

Co-expressed genes (300):
HOXC4, HOXB5, HOXA5, ZNF3, HOXA6, HOXC5, SMCO2, TBX1, HOXA3, CTDNEP1, AC005363.9, FOXC1, POLDIP2, INO80E, HOXA10, GFER, RP11-241F15.10, MAZ, PCBP2, WFIKKN2, HOXB3, TRIP6, CHCHD10, ZNF703, CDKN2A,
AKT1S1, HOXB6, MTA1, HOXC10, HOXA9, HOXB8, SLC5A7, ZBTB45P1, KRT8P34, NEURL4, SRM, HMX1, H1-10, CAPN3, RP1-102E24.6, LMOD1, NME2, SLC6A5, HOXD3, NAA10, AC027682.1, PCBP1, SPRTN, CTD-2547E10.6, ZNF503,
RP11-403I13.4, CSPG4P13, CCDC86, SF3A2, AC009336.19, STAC3, CTD-2104P17.1, SYNM, IRS4, FOXD1, RP11-123K3.4, KCNJ12, LBX1, AK1, CLSTN2, ISL2, ZNF768, YBX3, ZNF598, SENP3, PRPH, RPS7P13, CHERP, ZNF205, PABPC4,
HOXD13, STMN1P1, HOXA1, UBE2M, SAMD11, TUBB8P6, HOXB9, AC131097.4, HOXA7, CSPG4P11, RRS1, RPS2, OR2C3, AC004381.8, PDPK2P, STUB1, HOXD11, CDK16, NKX2-5, FBXL19, YTHDF3, AF196972.3, GYS1, GOLGA8M, PGAM2,
SSPN, TRPM5, FBP2, ADRA2C, PPP1R14B, DRD5P2, SETD1A, HNRNPUL1, RP11-903H12.5, RP11-505K9.4, PINK1, MACROD1, MRPL12, FBRSL1, AC093724.2, NOMO1, IRAK1, RP11-382B18.5, CARM1, FHL1, RP11-1223D19.2, SPTLC1P1, UBE2S, HOXD8, PACSIN3,
CCNQ, MRPL4, PRPF19, CSNK1E, HOXB7, MYLK4, TBC1D10B, RPL27, MYBPC1, SNRPA, HOXB4, PTCHD3P1, HOXD4, RP11-451G4.2, ATP2A1, HOXA11, DVL1, ENPP7P4, ASNSP4, RNF126, RNASE4, AMOT, IRF2BP1, RP6-24A23.6, MNX1,
POM121, TMEM250, MYOT, KHSRP, ZMYND19, CENPP, ADCK2, DDX54, IDI2, RP5-836E8.1, MRPL37, RAC3, ZNF358, NT5DC2, RCC1L, BOD1, SELENON, ZNF777, ADGRG6, JAG2, SF3A1, FBXL3, BMS1P3, RP11-343C2.9, DES,
CNOT3, RP11-344H11.5, RNF40, TMEM201, HOXD9, H2AX, FBRS, CACNG1, SYPL2, MRPS2, DMRTB1, RBM42, PPP1R2, KIF1C, CILP2, RP11-1277A3.2, ATAD3A, PHF10, CSPG4P10, SLN, RAI1, CDT1, SGCA, NELFB, CDC34,
MARK4, SLC25A1, ADRM1, SNX18P26, LZTS2, UBTD1, LRRC20, HOXC6, WIZ, ZNF628, TMOD4, FKBP4, CENPB, BMX, MYLK2, AC097374.2, RP11-231C14.6, NOMO2, ATXN2L, GJD3, MYADML2, VPS11, ENTREP3, SPINDOC, RP11-383J24.2,
DYRK1B, FAM120A, KDELR1, PDPK1, FADD, PPDPFL, KLF16, BAG6, RAD51, UBQLN4, CTD-2313N18.7, PRR12, UBXN8, ZNF580, TMEM52, SLC2A4RG, HPRT1, CDC42EP1, PTMS, KLHL38, ALKAL1, SCAF1, TAOK2, HOXB2, RP11-697N18.3,
TFDP1, UFSP1, ZNF787, MYOZ1, UBE2SP2, RP11-23J9.7, MAPK12, TEAD4, NPM3, ANKRD23, ZNF282, ERF, YBX1, RP11-885B4.2, UCP3, FHL3, PRCC, SLC25A10, PPRC1, ALYREF, MYBPC2, KRT17P4, GIPC1, INHCAP, SLC4A2,
SMTNL2, TRIOBP, NKX2-4, TNNT3, SCAMP1, HSPBP1, CKM, HMGXB3, EPOP, BAHD1, SMTNL1, PRKAG3, ACTL8, LA16C-60H5.7, CITED1, UBE3C, SERTM2, ACTN3, POLR2A, SAPCD2, TNNC2, MYF6, TNNI2, CS, STRN4

Transcription factor: HOXA4 (homeobox A4)
